phosphatidylcholine biosynthetic process
Candida tropicalis MYA-3404, Gene Ontology annotations

The chemical reactions and pathways resulting in the formation of phosphatidylcholines, any of a class of glycerophospholipids in which the phosphatidyl group is esterified to the hydroxyl group of choline.

Identifier: GO:0006656
Synonyms: phosphatidylcholine anabolism; phosphatidylcholine biosynthesis; phosphatidylcholine formation; phosphatidylcholine synthesis
Parent terms: is a phosphatidylcholine metabolic process; is a glycerophospholipid biosynthetic process
Child terms with annotated genes: CDP-choline pathway (1)
Aspect: biological process
Evidence codes: IEA electronic annotation

Genes annotated directly (3):
- CTRG_05003 (bifunctional diacylglycerol cholinephosphotransferase/ethanolaminephosphotransferase): acts upstream of or within, IEA
- CTRG_00683 (uncharacterized protein): acts upstream of or within, IEA
- CTRG_03300 (glycerophosphocholine acyltransferase): acts upstream of or within, IEA

Further genes annotated to more specific terms (1):
SEC14
